Organism: Homo sapiens
Source: DisGeNET, all sources
Class: Finding

Score 0.1 to 0.3 (37):
- ACAN (aggrecan)
- BMPR1B (bone morphogenetic protein receptor type 1B)
- CHRNA1 (cholinergic receptor nicotinic alpha 1 subunit)
- CHRND (cholinergic receptor nicotinic delta subunit)
- CHRNG (cholinergic receptor nicotinic gamma subunit)
- SLC26A2 (solute carrier family 26 member 2)
- GNAO1 (G protein subunit alpha o1)
- GNAS (GNAS complex locus)
- GPX4 (glutathione peroxidase 4)
- KCNA1 (potassium voltage-gated channel subfamily A member 1)
- LRP4 (LDL receptor related protein 4)
- SMAD4 (SMAD family member 4)
- NEUROD2 (neuronal differentiation 2)
- PCYT1A (phosphate cytidylyltransferase 1A, choline)
- RMRP (RNA component of mitochondrial RNA processing endoribonuclease)
- SCN2A (sodium voltage-gated channel alpha subunit 2)
- CDKL5 (cyclin dependent kinase like 5)
- STXBP1 (syntaxin binding protein 1)
- TRPS1 (transcriptional repressor GATA binding 1)
- OFD1 (OFD1 centriole and centriolar satellite protein)
- CASK (calcium/calmodulin dependent serine protein kinase)
- HESX1 (HESX homeobox 1)
- PIGQ (phosphatidylinositol glycan anchor biosynthesis class Q)
- NOG (noggin)
- FIG4 (FIG4 phosphoinositide 5-phosphatase)
- PNKP (polynucleotide kinase 3'-phosphatase)
- NIPBL (NIPBL cohesin loading factor)
- TCTN3 (tectonic family member 3)
- ABCA12 (ATP binding cassette subfamily A member 12)
- PIGP (phosphatidylinositol glycan anchor biosynthesis class P)
- TRPV4 (transient receptor potential cation channel subfamily V member 4)
- PORCN (porcupine O-acyltransferase)
- TBL1XR1 (TBL1X/Y related 1)
- SLC25A22 (solute carrier family 25 member 22)
- TRIM8 (tripartite motif containing 8)
- SIK1 (salt inducible kinase 1)
- ARX (aristaless related homeobox)

Disease: Short finger
UMLS: C0239594
